carpal tunnel syndrome 1
Homo sapiens, GenCC gene-disease validity submissions

Identifier: MONDO:0020730

Genes (1):
- TTR (transthyretin): strong (autosomal dominant, PanelApp Australia) PMID:1570831 PMID:1626570
